Organism: Mus musculus
Source: miEAA, miRPathDB GO Biological process mature

microRNAs (11):
- mmu-miR-151-3p
- mmu-miR-378b
- mmu-miR-697
- mmu-miR-206-3p
- mmu-miR-1a-3p
- mmu-miR-3074-2-3p
- mmu-miR-1936
- mmu-miR-151-5p
- mmu-miR-463-3p
- mmu-miR-2861
- mmu-miR-5110

microRNA set: regulation of carbohydrate metabolic process
